# MCM8

Organism: Homo sapiens
Source: miEAA, NPInter mature

microRNAs (2):
- hsa-miR-155-3p
- hsa-miR-374a-3p
